Organism: Homo sapiens
Source: Harmonizome dataset GeneSigDB Published Gene Signatures
Set type: PubMedID
Association: gene-PubMedID associations by PubMedID of publication reporting gene signature
Measurement: association by data aggregation

Genes (30):
ITM2A, E2F5, PTPRC, HLA-DMA, TRAF3, TRAF5, UBD, BTK, EIF4B, SYK, RASSF2, ADD3, BTAF1, EGR2, PDE4B, SP140, AIM2, MS4A2, LPXN, PCDH9, AMPD3, WBP1, HLA-DMB, POU2AF1, ENPP2,
BIRC3, PTPN1, NSF, LTB, SELL

Set: 15914563-Table1
Study: PMID:15914563
Link: http://genesigdb.org/genesigdb/signaturedetail.jsp?signatureId=15914563-Table1
